Organism: Homo sapiens
Source: Probes & Drugs

Targets (19):
- FTL (ferritin light chain): biochemical pActivity 4.6
- GABRA1 (gamma-aminobutyric acid type A receptor subunit alpha1): biochemical pActivity 9.4
- GABRA2 (gamma-aminobutyric acid type A receptor subunit alpha2): biochemical pActivity 9.4
- GABRA3 (gamma-aminobutyric acid type A receptor subunit alpha3): biochemical pActivity 9.4
- GABRA4 (gamma-aminobutyric acid type A receptor subunit alpha4): biochemical pActivity 9.4
- GABRA5 (gamma-aminobutyric acid type A receptor subunit alpha5): biochemical pActivity 9.4
- GABRA6 (gamma-aminobutyric acid type A receptor subunit alpha6): biochemical pActivity 9.4
- GABRB1 (gamma-aminobutyric acid type A receptor subunit beta1): biochemical pActivity 9.4
- GABRB2 (gamma-aminobutyric acid type A receptor subunit beta2): biochemical pActivity 9.4
- GABRB3 (gamma-aminobutyric acid type A receptor subunit beta3): biochemical pActivity 9.4
- GABRD (gamma-aminobutyric acid type A receptor subunit delta): biochemical pActivity 9.4
- GABRE (gamma-aminobutyric acid type A receptor subunit epsilon): biochemical pActivity 9.4
- GABRG1 (gamma-aminobutyric acid type A receptor subunit gamma1): biochemical pActivity 9.4
- GABRG2 (gamma-aminobutyric acid type A receptor subunit gamma2): biochemical pActivity 9.4
- GABRG3 (gamma-aminobutyric acid type A receptor subunit gamma3): biochemical pActivity 9.4
- GABRP (gamma-aminobutyric acid type A receptor subunit pi): biochemical pActivity 9.4
- GABRQ (gamma-aminobutyric acid type A receptor subunit theta): biochemical pActivity 9.4
- MAPT (microtubule associated protein tau): biochemical pActivity 4.9
- RORC (RAR related orphan receptor C): biochemical pActivity 4.6

Compound: ZK-93426
